GO term: isoprenoid metabolic process
Species: Mus musculus
Database: Gene Ontology annotations
Description: The chemical reactions and pathways involving isoprenoid compounds, isoprene (2-methylbuta-1,3-diene) or compounds containing or derived from linked isoprene (3-methyl-2-butenylene) residues.
Identifier: GO:0006720
Synonyms: isoprenoid metabolism
Parent terms: is a lipid metabolic process
Child terms with annotated genes: terpenoid metabolic process (120); isoprenoid biosynthetic process (36); isoprenoid catabolic process (9); polyprenol metabolic process (2); terpene metabolic process (2)
Aspect: biological process
Evidence codes: IEA electronic annotation; ISO sequence orthology; ISS sequence or structural similarity

Genes annotated directly (6):
- Bco1 (beta-carotene oxygenase 1): involved in, IEA
- Bco2 (beta-carotene oxygenase 2): involved in, IEA
- Ggps1 (geranylgeranyl diphosphate synthase 1): involved in, ISS; IEA; ISO
- Nme1 (NME/NM23 nucleoside diphosphate kinase 1): involved in, ISS; ISO; IEA
- Phyh (phytanoyl-CoA hydroxylase): involved in, IEA; ISO
- Plpp6 (phospholipid phosphatase 6): involved in, ISS; IEA; ISO

Further genes annotated to more specific terms (125):
Abca4, Acat2, Adh1, Adh4, Adh5, Adh6a, Adh6b, Adh7, Akr1b1, Akr1b10, Akr1b7, Akr1b8, Aldh1a1, Aldh1a2, Aldh1a3, Aldh1a7, Aldh3a2, Aldh8a1, Amacr, Aox1, Awat2, Cel, Ces1a, Ces1b, Ces1c,
Ces1d, Ces1e, Ces1f, Ces1g, Ces1h, Ces2a, Ces2c, Ces2e, Ces2g, Ces2h, Clps, Coq2, Crabp2, Crh, Crppa, Cyp1a1, Cyp1a2, Cyp1b1, Cyp26a1, Cyp26b1, Cyp26c1, Cyp2c40, Cyp2c54, Cyp2c55, Cyp2c65,
Cyp2c66, Cyp2c67, Cyp2c68, Cyp2c69, Cyp2e1, Cyp2s1, Cyp2w1, Cyp3a11, Cyp3a16, Cyp3a41a, Cyp3a44, Dgat1, Dgat2, Dhdds, Dhrs2, Dhrs3, Dhrs4, Dhrs7, Dhrs7l, Dhrs9, Dolk, Dpm1, Dpm2, Dpm3, Fabp1,
Fdft1, Fdps, Gusb, Hmgcr, Hmgcs1, Hmgcs2, Hsd17b6, Idi1, Idi2, Lcn5, Ldlr, Lipa, Lipe, Lpl, Lrat, Lss, Mvd, Mvk, Pdss1, Pdss2, Pecr, Plb1, Pmvk, Pnlip, Pnpla2,
Rarres2, Rbp1, Rbp2, Rbp4, Rdh1, Rdh10, Rdh11, Rdh12, Rdh13, Rdh14, Rdh16, Rdh16f2, Rdh19, Rdh5, Rdh7, Rdh8, Rdh9, Retsat, Rgr, Rpe65, Scp2, Sdr16c5, Sdr9c7, Srd5a3, Ttr
